Organism: Homo sapiens
Source: Enrichr library Rummagene signatures
Set type: gene sets mined from supplementary tables of open-access papers
Resource: https://rummagene.com/

Labelled down (373):
MAP3K6, CYB5D2, ZNF493, GGACT, SPNS2, KCNE3, RASSF1, RPS24, CAMK1D, CEP55, MAP2K6, NKG7, PTPRG, ZNF595, HOMER3, H4C9, WDR27, ACTR2, NABP1, PHF10, KNSTRN, CKM, TASOR, ANO6, FAM110A,
ZGLP1, VASP, PBLD, RPS23, AAK1, SHCBP1, PLCXD1, CCNG1, ERMP1, KIDINS220, DTNA, RPL29, FOXM1, SULT1A4, ZNF718, PIP4P2, PRKX, CDC25C, ECM1, SLC9A7, RASA1, RCN3, RUNX1, KIF22, AKR7A2,
UBE2E3, EIF4B, TMEM150A, FKBP7, ABHD14A, NIPAL2, BBLN, RIMBP3B, RPL13A, HAAO, SLAMF6, GPR82, TTYH3, GLUD1, CALM3, MELTF, SERGEF, AMY1C, GPR18, RPL27A, TMEM14EP, H4C16, PABPC1, ADARB1, UNC5B,
PTMA, KIFC1, TSPAN10, SLC9A9, SMAP2, CALM2, CNN2, POC5, RBM3, MGST2, FN1, ZNF490, AGO4, APOC1, DOCK11, GTF2H2C_2, TMX4, EHHADH, TET3, NOSTRIN, KCNMB1, SNX5, MAP10, PHETA1, ZNF600,
RALGAPA2, CD302, H4C6, PCDH7, RAP1GAP2, CTNNBIP1, AVIL, LIPA, UBASH3B, SPRED1, SLC22A15, ESYT1, FXYD2, TUBA1A, SMPD3, NEGR1, NCAPH, CCDC7, IGIP, ZNF516, EPHB1, ZNF728, RPS18, MDM4, OSBPL5,
RPS4X, TPX2, CPE, AKT3, NAPRT, RPS6KA3, NCK2, LRFN1, GLUD2, SASH3, TMEM14DP, MEGF9, RASA4B, SPRY2, AKR7L, ENTPD1, CFD, TAPT1, AMY2B, SDC3, D2HGDH, CD37, PIGZ, IBA57, ANP32A,
FCER1G, SPACDR, ABHD2, RPL22, TLR6, FNBP1, TSPAN14, TRUB1, ZNF90, RASA4, BORA, PRPS2, EPHA1, EEF1G, RNF19A, DCK, SCP2, CITED2, GCNT2, H4C2, GTF2H2, F8, CALM1, OSBPL7, ARHGDIB,
TAF1L, STK39, H4C12, AMY1B, DUSP22, DAPK1, SH3BGRL, PRKY, NRROS, KLHL36, HACD4, H4C14, FANCB, BLTP2, ANP32CP, RIMBP3C, HNRNPLL, SSBP4, ZHX3, WDFY3, ABCA7, RPS15A, H4C1, BACH2, RPL34,
GIMAP6, DYNLT5, NFATC1, CYP7B1, KLF7, DHFR2, SULT1A3, PCOLCE2, GTF2H2C, TAF1, SLC16A1, MYOM1, LY75, BLM, CYTH3, HNRNPA1, PLXND1, LRATD2, NPDC1, UQCC5, ESPL1, HNRNPA1L2, CRPPA, RPS6KA5, AMY1A,
CHP1, NCKAP1L, INPP4A, ZNF117, MITF, KRR1, BCL11A, RPL13, ZNF296, RFX8, SULT1A1, PTGFRN, SACK1D, TBC1D5, HP1BP3, LGI4, IGSF6, AKR7A3, ZBTB46, LYRM7, TPP1, ULK2, H4C5, TMSB4X, RESF1,
GAB2, LRIG1, BCLAF3, PIBF1, SPIN1, AKNA, DPH6, CELSR1, ANKRD35, RNF43, ST3GAL3, TMEM14B, MNAT1, H4C15, DTWD2, MATN2, RPL7A, FLOT2, PRKCA, RPL11, FCHSD2, FGD3, HSD17B4, SELENON, ARRDC1,
CCDC18, MAN2B1, NAGA, SDK1, OSGEPL1, CCDC112, USP2, SEPTIN1, MBNL1, HELZ, KIF11, ZNF726, NXPE3, RPGRIP1, HERC1, MOSPD3, CYSLTR1, CTDSP2, ERLIN2, DPYSL2, H4C3, NUDT1, IGFBP7, LYST, COL18A1,
ZNF880, HNRNPA1L3, TBL1XR1, H4C11, FOXP1, GAS2L3, GAB4, STXBP5, MROH6, ERLIN1, PRIMPOL, FAM216A, SLC19A1, DENND11, CD300C, GAMT, YPEL2, ZNF618, CDKN2C, CYP20A1, CD36, KNTC1, TPM2, NAA20, TTLL3,
RIMBP3, ZNF732, PER3, DHFR, LY75-CD302, RCC2, CDC50A, GPAA1, PABPC3, PTMS, SLC35E2A, CAPZB, GPRIN3, E2F2, SLC27A1, CLEC2D, MACF1, KIF20B, RPS11, IVNS1ABP, DCP2, SULT1A2, PPFIA2, FAM120C, H4C13,
RSU1, LRP1, ZNF708, ANXA1, ISYNA1, SLC35E2B, SETDB2, TMEM14C, SGO1, FAR1, H4C8, H4C4, ZNF716, CD53, ALDH2, AMY2A, RASA3, FHL1, AGTPBP1, PCLAF, ADD3, VAMP8, ARHGEF9

Gene set: PMC7511582-Table 1.XLSX-Sheet1-Down Regulated Genes In HCMV Compared To Control
Study: PMC7511582
